Organism: Drosophila melanogaster
Source: Alliance of Genome Resources disease annotations
Evidence codes: IEA electronic annotation

Associated genes (3):
- Elo68alpha (Elongase 68alpha): implicated via orthology, IEA based on ELOVL4 (Hsa), Elovl4 (Mmu)
- Elo68beta (Elongase 68beta): implicated via orthology, IEA based on ELOVL4 (Hsa), Elovl4 (Mmu)
- ldd (lipid droplet defective): implicated via orthology, IEA based on Abca4 (Mmu)

Further genes annotated to more specific terms (2):
promL, CG45067

Disease: Stargardt disease
An age related macular degeneration that is characterized by progressive vision loss usually to the point of legal blindness.
Identifier: DOID:0050817
Synonyms: juvenile macular degeneration; Stargardt's disease; Stargardt macular degeneration; STGD
Parent terms: is a age related macular degeneration
Child terms with annotated genes: Stargardt disease 3 (2); Stargardt disease 4 (2); Stargardt disease 1 (1)
